Organism: Rattus norvegicus
Source: Rat Genome Database disease ontology annotations
Evidence codes: ISO sequence orthology; ISS sequence or structural similarity

Genes annotated directly (1):
- Odad2 (outer dynein arm docking complex subunit 2): ISO from OMIM; ISO from ClinVar PMID:16199547; ISS from MouseDO

Disease: primary ciliary dyskinesia 23
A primary ciliary dyskinesia that is characterized by autosomal recessive inheritance with outer dynein arm defect, respiratory distress and recurrent upper and lower airway infections, and variable occurence of situs inversus and has material basis in homozygous or compound heterozygous mutation in the ARMC4 gene on chromosome 10p.
Identifier: DOID:0110609
Synonyms: CILD23; CILIARY DYSKINESIA, PRIMARY, 23, WITH OR WITHOUT SITUS INVERSUS
Parent terms: is a primary ciliary dyskinesia
